Gene set: rax
Species: Homo sapiens
Database: Harmonizome dataset GeneRIF Biological Term Annotations
Description: retina and anterior neural fold homeobox. This gene encodes a homeobox-containing transcription factor that functions in eye development. The gene is expressed early in the eye primordia, and is required for retinal cell fate determination and also regulates stem cell proliferation. Mutations in this gene have been reported in patients with defects in ocular development, including microphthalmia, anophthalmia, and coloboma.[provided by RefSeq, Oct 2009] (NCBI Entrez Gene Database, 30062)
Set type: biological term
Association: gene-biological term associations from literature-supported statements describing functions of genes
Measurement: association by literature curation

Genes (3):
- EIF2AK2 (eukaryotic translation initiation factor 2 alpha kinase 2)
- PRKRA (protein activator of interferon induced protein kinase EIF2AK2)
- RAX (retina and anterior neural fold homeobox)
